Organism: Homo sapiens
Source: miEAA, NPInter precursor

microRNAs (1):
hsa-mir-222

microRNA set: NONHSAG040266
